histone H3K9 methyltransferase activity
Drosophila melanogaster, Gene Ontology annotations

Catalysis of the reaction: S-adenosyl-L-methionine + histone H3 L-lysine (position 9) = S-adenosyl-L-homocysteine + histone H3 N6-methyl-L-lysine (position 9). This reaction is the addition of up to three methyl groups to the lysine residue at position 9 of the histone H3 protein.

Identifier: GO:0046974
Synonyms: histone H3K9 methylase activity; histone lysine N-methyltransferase activity (H3-K9 specific); histone methylase activity (H3-K9 specific); histone methyltransferase activity (H3-K9 specific); histone-H3K9 methyltransferase activity
Parent terms: is a protein-lysine N-methyltransferase activity; is a histone H3 methyltransferase activity
Child terms with annotated genes: histone H3K9 dimethyltransferase activity (2); histone H3K9me2 methyltransferase activity (1); histone H3K9 monomethyltransferase activity (1); histone H3K9 trimethyltransferase activity (4)
Aspect: molecular function
Evidence codes: IBA biological aspect of ancestor; IDA direct assay; IEA electronic annotation; IMP mutant phenotype; ISS sequence or structural similarity; NAS non-traceable author statement; TAS traceable author statement

Genes annotated directly (5):
- E(z) (Enhancer of zeste): enables, IDA PMID:12408863
- egg (eggless): enables, IMP PMID:17164421; IMP PMID:17500594; IDA PMID:17652514; IMP PMID:26494711; 2 more
- G9a (G9a): enables, IBA
- ham (hamlet): enables, ISS
- Su(var)3-9 (Suppressor of variegation 3-9): enables, IDA PMID:11571273; TAS PMID:12815720; IEA; IBA

Shown not to apply (1):
- ash1 (absent, small, or homeotic discs 1): enables, IDA PMID:17544230

Complexes and other annotated entities (2):
- Polycomb repressive complex 2, Jarid2-jing variant: enables, NAS PMID:35193659
- Polycomb repressive complex 2, Pcl variant: enables, NAS PMID:35193659

Further genes annotated to more specific terms (1):
- trx (trithorax)
